Gene set: L-929_cell
Species: Homo sapiens
Database: Enrichr library Jensen TISSUES
Set type: genes or proteins expressed in a tissue or cell type
Resource: http://tissues.jensenlab.org/

Genes (38):
- AHCY (adenosylhomocysteinase)
- CD3D (CD3 delta subunit of T-cell receptor complex)
- CD40 (CD40 molecule)
- CDH1 (cadherin 1)
- CDH17 (cadherin 17)
- CSF1 (colony stimulating factor 1)
- CTNNB1 (catenin beta 1)
- DHDH (dihydrodiol dehydrogenase)
- DPP4 (dipeptidyl peptidase 4)
- FABP1 (fatty acid binding protein 1)
- FCGR2A (Fc gamma receptor IIa)
- FCGR2B (Fc gamma receptor IIb)
- FFAR2 (free fatty acid receptor 2)
- FFAR4 (free fatty acid receptor 4)
- GCG (glucagon)
- GLP1R (glucagon like peptide 1 receptor)
- GLP2R (glucagon like peptide 2 receptor)
- GPBAR1 (G protein-coupled bile acid receptor 1)
- GPR119 (G protein-coupled receptor 119)
- H2BC21 (H2B clustered histone 21)
- ICAM1 (intercellular adhesion molecule 1)
- IFNA1 (interferon alpha 1)
- IFNA4 (interferon alpha 4)
- IFNB1 (interferon beta 1)
- IL2 (interleukin 2)
- INS (insulin)
- INSL5 (insulin like 5)
- NECTIN1 (nectin cell adhesion molecule 1)
- PCSK1 (proprotein convertase subtilisin/kexin type 1)
- PSMF1 (proteasome inhibitor subunit 1)
- PYY (peptide YY)
- RIPK1 (receptor interacting serine/threonine kinase 1)
- RNASEL (ribonuclease L)
- SCP2 (sterol carrier protein 2)
- TNF (tumor necrosis factor)
- TNFRSF1A (TNF receptor superfamily member 1A)
- WNT3A (Wnt family member 3A)
- XK (X-linked Kx blood group antigen, Kell and VPS13A binding protein)
